Organism: Homo sapiens
Source: miEAA, NPInter mature

microRNAs (31):
hsa-miR-130a-3p hsa-miR-154-3p hsa-miR-15b-5p hsa-miR-16-1-3p hsa-miR-186-3p hsa-miR-18a-3p hsa-miR-18b-5p hsa-miR-195-3p hsa-miR-196b-3p hsa-miR-223-3p hsa-miR-23a-3p hsa-miR-23b-3p hsa-miR-23c hsa-miR-299-3p hsa-miR-300 hsa-miR-370-3p hsa-miR-374a-3p hsa-miR-374b-3p hsa-miR-381-3p hsa-miR-410-3p hsa-miR-424-5p hsa-miR-4735-5p hsa-miR-487a-3p hsa-miR-493-5p hsa-miR-494-3p
hsa-miR-495-3p hsa-miR-497-3p hsa-miR-499a-3p hsa-miR-503-3p hsa-miR-5688 hsa-miR-613

microRNA set: SP100
